Organism: Homo sapiens
Source: Gene Ontology annotations
Aspect: biological process
Evidence codes: NAS non-traceable author statement

Genes annotated directly (3):
- UPF1 (UPF1 RNA helicase and ATPase): involved in, NAS PMID:31131562
- UPF3B (UPF3B regulator of nonsense mediated mRNA decay): involved in, NAS PMID:31131562
- UPF2 (UPF2 regulator of nonsense mediated mRNA decay): involved in, NAS PMID:31131562

Complexes and other annotated entities (1):
- UPF core mRNA surveillance complex, UPF3B variant: involved in, NAS PMID:31131562

GO term: positive regulation of nuclear-transcribed mRNA catabolic process, nonsense-mediated decay
Any process that activates or increases the frequency, rate or extent of nuclear-transcribed mRNA catabolic process, nonsense-mediated decay.
Identifier: GO:2000624
Synonyms: positive regulation of mRNA breakdown, nonsense-mediated decay; positive regulation of mRNA catabolic process, nonsense-mediated; positive regulation of mRNA catabolism, nonsense-mediated; positive regulation of mRNA degradation, nonsense-mediated decay; positive regulation of nonsense-mediated mRNA decay; positive regulation of nuclear mRNA catabolic process, nonsense-mediated decay
Parent terms: is a positive regulation of mRNA catabolic process; is a regulation of nuclear-transcribed mRNA catabolic process, nonsense-mediated decay
Regulates: positively regulates nuclear-transcribed mRNA catabolic process, nonsense-mediated decay
